Organism: Mus musculus
Source: miEAA, NPInter mature

microRNAs (2):
mmu-miR-294-3p, mmu-miR-6240

microRNA set: Camk1d
